Organism: Drosophila melanogaster
Source: Alliance of Genome Resources curated wild-type expression

Genes expressed here (1):
- Ppn (Papilin): (adult stage, immunohistochemistry) PMID:12666201

Structure: adult peritrophic membrane
Peritrophic membrane of the adult.
Identifier: FBbt:00005829
Parent terms: is a peritrophic membrane; part of adult midgut
